# Abnormality Of Earlobe

Organism: Homo sapiens
Source: Harmonizome dataset DisGeNET Gene-Disease Associations
Set type: disease
Association: gene-disease associations curated from genetic association studies
Measurement: genetic association by data aggregation from genome-wide association and other genetic association studies

An abnormality of the lobule of pinna. (Human Phenotype Ontology, HP_0000363)

Genes (8):
BCR, GLI3, PLAGL1, ATP1A3, RAC1, CRKL, MAPK1, CUL4B

Link: https://www.disgenet.org/browser/0/1/0/C4021808
